protein serine/threonine/tyrosine kinase activity (GO:0004712)
Rattus norvegicus, miEAA, GO Annotations indirect mature

microRNAs (1):
- rno-miR-350
